# maintenance of protein location in cell cortex

Organism: Aspergillus nidulans FGSC A4
Source: Gene Ontology annotations
Aspect: biological process
Evidence codes: IEA electronic annotation

A process in which a protein or protein complex is maintained in a specific location in the cell cortex.

Genes annotated directly (2):
- ANIA_05829 (putative nuclear migration protein): involved in, IEA
- apsA (protein apsA): involved in, IEA

Identifier: GO:0032065
Parent terms: is a maintenance of protein location in cell
